Organism: Danio rerio
Source: FishEnrichr library GO Biological Process GeneRIF
Set type: genes linked to the term through PubMed papers that mention both

Genes (12):
ngs, jmjd6, yy1a, tgfb1b, rest, gadd45ba, ppp1r12a, ccdc80, tgfb3, tgfb1a, msgn1, brd2a

Set: notochord cell differentiation (GO:0060034)
